Category: Cytoskeleton: actin function: binding
Species: Caenorhabditis elegans
Database: WormCat

Genes (21):
twf-2, wsp-1, cap-1, F53E2.2, B0280.2, pod-1, wve-1, alp-1, C31C9.6, wip-1, unc-60, viro-2, plst-1, dbn-1, cor-1, cap-2, cpn-4, T24B8.4, unc-70, sma-1, Y50D7A.10
